# SUMO polymer binding

Organism: Saccharomyces cerevisiae S288C
Source: Gene Ontology annotations
Aspect: molecular function
Evidence codes: IPI physical interaction

Binding to a polymer of the small ubiquitin-like protein SUMO.

Genes annotated directly (1):
- ZIP1 (Zip1p): enables, IPI with SMT3 (has input SMT3) PMID:16847351

Identifier: GO:0032184
Synonyms: Smt3 polymer binding
Parent terms: is a SUMO binding
